manganese:proton antiporter activity
Saccharomyces cerevisiae S288C, Gene Ontology annotations

Enables the transfer of a solute or solutes from one side of a membrane to the other according to the reaction: Mn2+(in) + H+(out) = Mn2+(out) + H+(in).

Identifier: GO:0010486
Synonyms: manganese:hydrogen antiporter activity
Parent terms: is a manganese ion transmembrane transporter activity; is a metal cation:proton antiporter activity
Aspect: molecular function
Evidence codes: IDA direct assay

Genes annotated directly (1):
- GDT1 (putative ribosome biosynthesis protein GDT1): enables, IDA PMID:36963491
